Organism: Candida albicans SC5314
Source: Gene Ontology annotations
Aspect: molecular function
Evidence codes: IBA biological aspect of ancestor

Genes annotated directly (1):
- RPN13: enables, IBA

GO term: endopeptidase activator activity
Binds to and increases the activity of an endopeptidase.
Identifier: GO:0061133
Parent terms: is a peptidase activator activity; is a endopeptidase regulator activity
